# mid-late elongation-stage spermatid

Organism: Drosophila melanogaster
Source: Alliance of Genome Resources curated wild-type expression

An elongating spermatid 0.8-1.2 mm in length, with a nucleus resembling a canoe.

Genes expressed here (8):
- Prtl99C (Protamine-like 99C): (adult stage, immunohistochemistry) PMID:26673329; (adult stage, in situ reporter) PMID:26673329
- tHMG1 (testis-enriched HMG-box-containing protein 1): (adult stage, in situ reporter) PMID:25464903
- CNT1 (Concentrative nucleoside transporter 1): (adult stage, in situ reporter) PMID:36105362
- Prosalpha3T (Proteasome alpha3 subunit, Testis-specific): (adult stage, in situ reporter) PMID:17452629
- Tpl94D (Transition protein-like 94D): (adult stage, immunohistochemistry) PMID:25464903; (adult stage, in situ reporter) PMID:17452629
- Prosalpha3 (Proteasome alpha3 subunit): (adult stage, in situ reporter) PMID:17452629
- ddbt (deadbeat): (adult stage, in situ reporter) PMID:27029731
- Mzt1 (Mitotic spindle organizing protein 1): (spermatogenesis, in situ reporter) PMID:29983314

Identifier: FBbt:00057003
Synonyms: canoe stage spermatid
Parent terms: is a elongation stage spermatid
